microRNA set: rough endoplasmic reticulum membrane
Species: Homo sapiens
Database: miEAA, miRPathDB GO Cellular component mature

microRNAs (2):
hsa-miR-4491 hsa-miR-4657
